Organism: Rattus norvegicus
Source: Gene Ontology annotations
Aspect: biological process
Evidence codes: ISO sequence orthology

Genes annotated directly (1):
- Trem2 (triggering receptor expressed on myeloid cells 2): involved in, ISO

GO term: positive regulation of complement activation, classical pathway
Any process that activates or increases the frequency, rate or extent of complement activation by the classical pathway.
Identifier: GO:0045960
Synonyms: positive regulation of complement cascade, classical pathway; up regulation of complement activation, classical pathway; up-regulation of complement activation, classical pathway; upregulation of complement activation, classical pathway
Parent terms: is a positive regulation of humoral immune response mediated by circulating immunoglobulin; is a regulation of complement activation, classical pathway; is a positive regulation of complement activation
Regulates: positively regulates complement activation, classical pathway
